Disease: Congenital genu recurvatum
Species: Homo sapiens
Database: DisGeNET, all sources
UMLS: C0152235
Class: Congenital Abnormality

Score 0.1 to 0.3 (23):
COL1A2, COMP, FBN1, FGD1, GRIA3, HRAS, KRAS, NRAS, PTEN, SKI, SLC6A9, CTDP1, AP4M1, TRIP11, AP4B1, AP4S1, AP4E1, MCOLN1, XYLT1, CDT1, CANT1, ANO5, SH3PXD2B

Score below 0.1, mostly text-mined (3):
- ADRB2 (adrenoceptor beta 2)
- COL5A1 (collagen type V alpha 1 chain)
- FTO (FTO alpha-ketoglutarate dependent dioxygenase)
